Set: Human papillomavirus type 7 early protein (gene: E7)
Species: Homo sapiens
Database: Enrichr library Virus-Host PPI P-HIPSTer 2020
Set type: human proteins that interact, or are predicted to interact, with a virus or viral protein
Resource: http://phipster.org/

Genes (34):
ITGA4, RAD23B, DPPA5, B2M, FN1, PFAS, TP53, ATM, GRB2, RBL2, VCAM1, EZR, RB1, RBL1, SUMO1, PCBP1, SQSTM1, PCBP2, ARHGEF4, VARS1, STAT1, ELAVL1, MSN, TRIM28, STAT3,
UBC, CD8A, SUMO2, TARS1, BRCA1, SRC, HNRNPK, UBD, EGFR
